# organ growth

Organism: Homo sapiens
Source: miEAA, miRPathDB GO Biological process mature

microRNAs (53):
- hsa-miR-133b
- hsa-miR-7152-5p
- hsa-miR-130a-3p
- hsa-miR-205-5p
- hsa-miR-98-5p
- hsa-miR-429
- hsa-miR-138-5p
- hsa-miR-18a-5p
- hsa-miR-27a-3p
- hsa-miR-214-3p
- hsa-miR-4691-5p
- hsa-miR-22-3p
- hsa-miR-144-3p
- hsa-miR-495-3p
- hsa-miR-128-3p
- hsa-let-7c-5p
- hsa-miR-101-3p
- hsa-miR-19a-3p
- hsa-miR-6826-5p
- hsa-miR-126-3p
- hsa-miR-199a-5p
- hsa-miR-206
- hsa-miR-378a-3p
- hsa-miR-184
- hsa-miR-422a
- hsa-miR-200a-3p
- hsa-miR-9-5p
- hsa-miR-34c-5p
- hsa-miR-181a-5p
- hsa-miR-199a-3p
- hsa-miR-497-5p
- hsa-miR-200c-3p
- hsa-miR-451a
- hsa-miR-204-5p
- hsa-miR-34a-5p
- hsa-miR-140-5p
- hsa-miR-125a-5p
- hsa-miR-196b-5p
- hsa-miR-155-5p
- hsa-miR-135a-5p
- hsa-miR-141-3p
- hsa-miR-203a-3p
- hsa-miR-21-5p
- hsa-miR-124-3p
- hsa-miR-518c-3p
- hsa-miR-574-3p
- hsa-miR-668-3p
- hsa-miR-494-3p
- hsa-miR-943
- hsa-miR-145-5p
- hsa-miR-148a-3p
- hsa-miR-200b-3p
- hsa-miR-378b
